# PC(20:0/22:4(7Z,10Z,13Z,16Z))

Organism: Homo sapiens
Source: Harmonizome dataset HMDB Metabolites of Enzymes
Set type: metabolite
Association: protein-metabolite associations by manual literature curation
Measurement: association by literature curation

Genes (77):
PLA2G4E SCGB1A1 PLD4 PLSCR3 ATP8B2 ATP10D PITPNM2 PLSCR2 PLA2G3 ATP10B PLA2G1B PLA2G2E PITPNB CHPT1 PLD3 PEMT ARFGAP1 PLA2G15 PLA2G5 PEBP1 PLTP PEBP4 ATP11A PLA2G4C APOA5
PCYT1B PTDSS1 PITPNA PLB1 PCYT1A CLC PITPNM3 PCTP LYPLA1 LPCAT2 PLA2G4D LRAT PITPNM1 PLD1 BDH1 PLA2G12A PLA2G4F CHKA ATP8B1 ATP11C PLA2G10 LPCAT1 ATP10A PLA2G2C PLD2
ATP11B PLA2G2D PLA2G4B CEPT1 PLA2G4A PLSCR5 PLCD3 LYPLA2 ATP8A1 ATP9A ABCB4 LPCAT3 ATP8A2 PLSCR1 MOGAT2 SGMS2 PLA2G2A PLA2G12B ATP8B4 PNPLA6 PLA2G2F PLSCR4 PLD6 PLA2G6 ATP8B3
SGMS1 LCAT

Link: http://www.hmdb.ca/metabolites/HMDB08285
